ZNF205 (zinc finger protein 205)
Homo sapiens, ChEA3 tissue library, heart

Content: genes co-expressed with the factor in samples of this tissue

Co-expressed genes (300):
CFAP410 BAHD1 ZNF316 PPP1R35 GFER ZNF593 NUDT14 NEURL4 ZSWIM9 RNF126 ZBTB45 RNF166 EEF1D MRPS2 VPS51 EMC9 STUB1 OGFOD2 NAA60 SELENON DUS2 ST6GALNAC6 DAGLA POMT1 SUV39H1
MAPK8IP1 C6orf47 RITA1 ABHD11 ABHD16A RASA4CP TMEM102 PELI3 HAUS5 GPR162 C14orf93 ARHGEF25 FAM53C ATG101 JMJD8 ORAI3 MYG1 SERGEF OVCA2 POLR1H TRIOBP L3MBTL2 EEF2KMT SLX1B THTPA
MAZ ALKBH6 ZNF341 GFOD3P SLX1A CHMP6 AK1 THAP3 LIAT1 OS9 ANG TMEM265 KDM8 BCL7C SMIM10L2B MSH5-SAPCD1 SMIM26 GPS2 RIOX1 RELT MRPL36 ZNF174 GBGT1 NOL12 PHKG2
MDP1 SERHL2 RBFA CDK3 AP003419.11 MRPL46 ZFTA INCA1 CROCCP2 TGFBR3L RP11-274B21.12 RP11-108M9.5 NUBP2 POLDIP2 AP000347.4 STRIP1 PCBP2 NRN1L CBY1 TMEM139 SLC25A1P5 RP3-461F17.3 MED27 TMEM191A CENPBD1P
CCDC86 CACFD1 RP11-261C10.7 ILK FTCD MANEAL CBR3 RAB1B ZFP41 MBLAC1 PINK1 GLYCTK TTC36 CEP131 ENHO AL365273.1 RIPOR1 SULT1A4 CCDC197 TMEM191B CSPG4 SLC50A1 KIZ ZSWIM8 IQSEC3
VPS11 GALNT11 ZBED1 CTD-2574D22.6 EXOC3L2 RP11-104G3.2 DNAAF19 ALX3 SULT1A3 FAM187A PIGBOS1 RP11-23J9.7 AC213203.1 C1QTNF9B ZNF629 NINJ2 MTA1 PRR34 FAM182B RASA4DP MROH1 C10orf143 OR2A20P ZDHHC4 TPBGL
ZNF512 RP11-795F19.5 RP13-512J5.1 ADAD2 HLA-J SP140 CCL3 OPLAH APOBEC3B C20orf204 CALHM6 ZNHIT2 RP11-250H24.2 LAP3 HGS CHRM1 NUPR2 FAM86EP RP11-307N16.6 SAPCD1 RAET1G LRRC37A11P LILRA3 RP11-903H12.5 ADRB3
ZCCHC18 SLC38A3 CYP4F35P UCHL3 ZBTB45P1 ARMH1 GCSHP5 ALDH3A1 ZBTB45P2 GS1-259H13.13 CD27 ERVK3-1 AC108938.5 FTCDNL1 KIF9 EIF4ENIF1 MPDU1 TZMP1 KCNE2 ZC3H10 SYNJ2BP-COX16 RP11-475I24.9 BRD3OS SLC12A5 RP11-392E22.5
SULT1A2 RPL23AP1 TMEM62 RPL23AP49 AC090958.5 PRSS21 KTI12 RP11-111F5.5 SKOR1 KCNE5 ERICH6 MIPEPP3 LRCOL1 FAM86FP KRTAP5-2 FLRT1 EXO5 ZBTB32 RP11-211N8.3 NUS1P2 GET1P1 CCDC192 AGAP10P SLX4 RP11-403P17.5
ATP2C2 HLA-K RPS9P1 RP11-106M3.2 GLUD1P2 PPIEL CICP16 RP11-17M15.2 RP3-465N24.5 RP1-34B20.4 OR7E47P SMURF2P1 MED11 HSD17B3 HCG22 ENDOU KRT6A STPG4 RCC1L FLVCR2 ERMAP TRPM5 C3orf80 BEAN1 CDIPTOSP
SMIM2 WHR1 ST3GAL1P1 RP11-343C2.9 HNRNPCP2 GPAA1P1 MUC5B RP1-302G2.5 EEF1DP2 UBOX5 TMEM256 ERLEC1P1 XX-FW81066F1.2 ACOT6 DMBT1 RP4-614O4.11 FXYD6-FXYD2 NSFL1C CH17-385C13.2 ZNF705A PTCHD3P1 AC007389.1 RP5-937E21.8 GABARAP ULK4P1
SUGT1P1 NUP210P3 RPSAP41 CD48 NR2E3 UGT1A6 KRT13 AC018804.6 CWC15 RP11-213G2.1 CH17-478G19.2 RP11-69H7.2 CFAP99 RP11-1221G12.2 ALDH3B2 FAM3D ULK4P3 PFN1P3 TMEM61 CHST4 SAA4 LY6D KRT5 KRT18P34 RNASE4
